Disease: holoprosencephaly 3
Species: Caenorhabditis elegans
Database: Alliance of Genome Resources disease annotations
Description: A holoprosencephaly that has material basis in heterozygous mutation in the SHH gene on chromosome 7q36.
Identifier: DOID:0110875
Synonyms: HLP3; HPE3
Parent terms: is a autosomal dominant disease; is a holoprosencephaly
Evidence codes: IEA electronic annotation

Associated genes (6):
- hog-1 (HintN domain-containing protein): implicated via orthology, IEA based on Shh (Mmu)
- wrt-4 (Warthog protein 4 N-product): implicated via orthology, IEA based on SHH (Hsa), Shh (Mmu)
- wrt-1 (Warthog protein 1 N-product): implicated via orthology, IEA based on SHH (Hsa)
- wrt-8 (Warthog protein 8 N-product): implicated via orthology, IEA based on SHH (Hsa)
- wrt-7 (Warthog protein 1): implicated via orthology, IEA based on SHH (Hsa), Shh (Mmu)
- wrt-6 (Warthog protein 6 N-product): implicated via orthology, IEA based on SHH (Hsa)
